# autosomal dominant nocturnal frontal lobe epilepsy 4

Organism: Xenopus laevis
Source: Alliance of Genome Resources disease annotations
Evidence codes: IEA electronic annotation

An autosomal dominant nocturnal frontal lobe epilepsy that has material basis in heterozygous mutation in the CHRNA2 gene on chromosome 8p21.

Associated genes (2):
- chrna2.L (cholinergic receptor, nicotinic alpha 2 L homeolog): implicated via orthology, IEA based on CHRNA2 (Hsa)
- chrna2.S (cholinergic receptor, nicotinic alpha 2 S homeolog): implicated via orthology, IEA based on CHRNA2 (Hsa)

Identifier: DOID:0060685
Synonyms: autosomal dominant nocturnal frontal lobe epilepsy type 4; benign familial infantile convulsions 6; benign familial infantile seizures 6; BFIC6; BFIS6; CHRNA2-RELATED DISORDER
Parent terms: is a benign familial infantile epilepsy; is a autosomal dominant nocturnal frontal lobe epilepsy; is a Somnambulism
